# photoreceptor outer segment layer

Organism: Danio rerio
Source: ZFIN single-gene phenotypes, by affected structure or process
Aspect: zebrafish anatomy

Layer of the retina composed of the outer segments of the photoreceptor cells. The photoreceptor outer segment is a specialized primary cilium consisting of a microtubule-based axoneme and regular stacks of membrane folds or disks containing the photopigments (opsins) required for the phototransduction cascade.

Genes whose perturbation gives this phenotype (62):
- vps39 (VPS39 subunit of HOPS complex): (decreased length) vps39<t20290/t20290> ZDB-PUB-071219-18
- rlbp1a (retinaldehyde binding protein 1a): (retinal rod cell decreased amount) rlbp1a<zh8/zh8> ZDB-PUB-211022-43; (malformed) rlbp1a<zh8/zh8> ZDB-PUB-211022-43
- vps11 (VPS11 core subunit of CORVET and HOPS complexes): (photoreceptor outer segment membrane displaced to photoreceptor outer segment layer vacuolar lumen) vps11<wsu1/wsu1> (AB) ZDB-PUB-110221-23; (retinal rod cell vacuolated) vps11<wsu1/wsu1> (AB) ZDB-PUB-110221-23; (collapsed) vps11<wsu1/wsu1> (AB) ZDB-PUB-110221-23; 1 more
- iqce (IQ motif containing E): (absent) AB + MO1-iqce ZDB-PUB-190925-14
- ahi1 (Abelson helper integration site 1): (dorsal region malformed) ahi1<lri46/lri46> ZDB-PUB-170125-1
- stra6l (STRA6-like): (photoreceptor outer segment disoriented) stra6l<muz97/muz97> ZDB-PUB-171128-15; (photoreceptor outer segment disorganized) stra6l<muz97/muz97> ZDB-PUB-171128-15; (photoreceptor outer segment disorganized) stra6l<sa10706/sa10706> ZDB-PUB-171128-15; 1 more
- cfap20 (cilia and flagella associated protein 20): (morphology) cfap20<ua5025/ua5025> (AB) ZDB-PUB-221105-1; (area density) cfap20<ua5025/ua5025> (AB) ZDB-PUB-221105-1
- adipor1b (adiponectin receptor 1b): (decreased amount) WT + MO1-adipor1b ZDB-PUB-160923-10
- chm (CHM Rab escort protein): (disheveled) chm<ru848/ru848> ZDB-PUB-040216-2; (disorganized) chm<ru848/ru848> ZDB-PUB-070330-8
- abcc4 (ATP binding cassette subfamily C member 4 (PEL blood group)): (absent) abcc4<zf560/zf560> ZDB-PUB-190128-2
- cactin (cactin): (disheveled) WT + MO1-cactin ZDB-PUB-100330-40
- bbs1 (Bardet-Biedl syndrome 1): (cholesterol increased amount) bbs1<ka742/ka742> (AB) ZDB-PUB-220315-8; (shortened) bbs1<ka742/ka742> (AB) ZDB-PUB-220315-8; (shape) bbs1<ka742/ka742> (AB) ZDB-PUB-220315-8; 7 more
- serpine3 (serpin peptidase inhibitor, clade E (nexin, plasminogen activator inhibitor type 1), member 3): (overlap with retinal pigmented epithelium) serpine3<cbg18/cbg18> (AB) ZDB-PUB-220622-66
- eys (EGF-like photoreceptor maintenance factor): (disorganized) eys<rmc101/rmc101> (TL) ZDB-PUB-180728-4
- ift46 (intraflagellar transport 46 homolog (Chlamydomonas)): (decreased thickness) WT + MO2-ift46 ZDB-PUB-150301-13
- bbs2 (Bardet-Biedl syndrome 2): (microglial cell increased amount) bbs2<lri82/lri82> ZDB-PUB-201217-8; (retinal rod cell increased amount) bbs2<lri82/lri82> ZDB-PUB-201217-8
- dhdds (dehydrodolichyl diphosphate synthase): (photoreceptor outer segment absent) WT + MO1-dhdds ZDB-PUB-110214-4
- cep290 (centrosomal protein 290): (disorganized) cep290<fb208/fb208> (AB/TU) ZDB-PUB-210623-4; (photoreceptor connecting cilium accumulation photoreceptor outer segment layer vesicle) cep290<fb208/fb208> (AB/TU) ZDB-PUB-210623-4; (decreased length) AB/TU + MO7-cep290 ZDB-PUB-210623-4; 2 more
- ptch2 (patched 2): (protruding) ptch2<tc294z/tc294z> ZDB-PUB-080519-2
- kif3cb (kinesin family member 3Cb): (photoreceptor connecting cilium decreased variability of size) WT + MO1-kif3cb ZDB-PUB-120207-18
- crb1 (crumbs cell polarity complex component 1): (absent) crb1<sa12558/sa12558> ZDB-PUB-200822-6
- aipl2: (spatial pattern) aipl2<s341/s341> ZDB-PUB-170406-7; (decreased amount) aipl2<s341/s341> ZDB-PUB-170406-7; (decreased length) aipl2<s341/s341> ZDB-PUB-170406-7
- sec13 (SEC13 homolog, nuclear pore and COPII coat complex component): (absent) WT + MO2-sec13 ZDB-PUB-130408-14
- gucy2f (guanylate cyclase 2F, retinal): (shortened) WT + MO2-gucy2f ZDB-PUB-120305-2; (shortened) WT + MO1-gucy2f ZDB-PUB-120305-2
- cerkl (CERK like autophagy regulator): (decreased thickness) cerkl<hzu3/hzu3> ZDB-PUB-170412-3; (absent) WT + MO1-cerkl ZDB-PUB-130610-81
- znf408 (zinc finger protein 408): (increased length) znf408<rmc105/rmc105> (TL) ZDB-PUB-200226-11
- ift56 (intraflagellar transport 56): (disorganized) AB + MO2-ift56 ZDB-PUB-120702-38; (shortened) AB + MO2-ift56 ZDB-PUB-120702-38; (shortened) AB + MO1-ift56 ZDB-PUB-120702-38; 1 more
- kif3a (kinesin family member 3A): (morphology) kif3a<sa1617/sa1617> ZDB-PUB-160730-7; (decreased size) kif3a<sa1617/sa1617> ZDB-PUB-160730-7; (degenerate) kif3a<sa1617/sa1617> ZDB-PUB-160730-7
- kif17 (kinesin family member 17): (has fewer parts of type photoreceptor cell photoreceptor disc membrane) kif17<mw405/mw405> ZDB-PUB-170328-10; (decreased size) WT + MO1-kif17 ZDB-PUB-170328-10; (decreased height) kif17<mw405/mw405> ZDB-PUB-170328-10; 5 more
- gjd2a: (absent) gjd2a<fh437/fh437> ZDB-PUB-210605-2
- pcdh15b (protocadherin-related 15b): (photoreceptor disc membrane malformed) pcdh15b<uot14/uot14> ZDB-PUB-211022-44; (has fewer parts of type photoreceptor outer segment layer microvillus) pcdh15b<uot14/uot14> ZDB-PUB-211022-44; (photoreceptor outer segment malformed) pcdh15b<uot14/uot14> ZDB-PUB-211022-44; 5 more
- armc9 (armadillo repeat containing 9): (decreased thickness) WT + CRISPR1-armc9 + CRISPR2-armc9 ZDB-PUB-170621-14; (decreased thickness) WT + CRISPR3-armc9 + CRISPR4-armc9 ZDB-PUB-170621-14
- gdf6a (growth differentiation factor 6a): (disorganized) gdf6a<s327/s327>; kj2Tg ZDB-PUB-200422-127
- mak (male germ cell-associated kinase): (malformed) mak<s351/s351> ZDB-PUB-240530-15; (decreased amount) mak<s351/s351>; oki072Tg ZDB-PUB-240530-15
- pca: (morphology) pca<a2> (AB) ZDB-PUB-970812-14
- ush2a (Usher syndrome 2A (autosomal recessive, mild)): (lysosome increased amount) ush2a<zf3378/zf3378> (AB) ZDB-PUB-200131-7
- fad: (apoptotic) fad<tm63c/tm63c> ZDB-PUB-061010-4
- ehd3 (EH domain containing 3): (decreased amount) WT + MO1-ehd3 ZDB-PUB-150429-18
- get1 (guided entry of tail-anchored proteins factor 1): (disorganized) get1<hi1482Tg/hi1482Tg> ZDB-PUB-151125-15
- bbs5 (Bardet-Biedl syndrome 5): (decreased thickness) bbs5<uab22/uab22> (AB) ZDB-PUB-211202-8; (disorganized) bbs5<uab22/uab22> (AB) ZDB-PUB-211202-8
- aldh1a2 (aldehyde dehydrogenase 1 family, member A2): (absent) WT + MO1-aldh1a2 + MO4-tp53 ZDB-PUB-111130-16
- sf3b4 (splicing factor 3b, subunit 4): (decreased thickness) sf3b4<hi1159Tg/hi1159Tg> ZDB-PUB-230602-36
- kif7 (kinesin family member 7): (decreased size) kif7<mw406/mw406> ZDB-PUB-170328-10; (decreased height) kif7<mw406/mw406> ZDB-PUB-170328-10; (absent) kif7<mw406/mw406> ZDB-PUB-170328-10
- tulp1b (TUB like protein 1b): (decreased height) tulp1b<hzu19/hzu19> ZDB-PUB-221119-1; (retinal rod cell decreased length) tulp1b<hzu19/hzu19> ZDB-PUB-221119-1
- ift172 (intraflagellar transport 172): (disorganized) AB + MO5-ift172 ZDB-PUB-140830-11; (decreased size) ift172<hi2211Tg/hi2211Tg> ZDB-PUB-130726-12
- ift80 (intraflagellar transport 80 homolog (Chlamydomonas)): (nucleus condensed) AB + MO1-ift80 ZDB-PUB-100309-25; (malformed) AB + MO1-ift80 ZDB-PUB-100309-25; (disorganized) AB + MO1-ift80 ZDB-PUB-100309-25; 2 more
- lca5 (lebercilin LCA5): (rod photoreceptor outer segment disorganized) lca5<zf3156/zf3156> ZDB-PUB-190729-7; (cone photoreceptor disc membrane fragmented) lca5<zf3156/zf3156> ZDB-PUB-190729-7
- poc1b (POC1 centriolar protein B): (disorganized) AB + MO3-poc1b ZDB-PUB-150719-2; (shortened) AB + MO3-poc1b ZDB-PUB-150719-2
- pitx2 (paired-like homeodomain 2): (absent) WT + MO6-pitx2 ZDB-PUB-111130-16
- rp2 (RP2 activator of ARL3 GTPase): (decreased thickness) rp2<hzu1/hzu1> (AB) ZDB-PUB-150603-4; (decreased distribution) rp2<hzu2/hzu2> ZDB-PUB-170218-8; (photoreceptor outer segment shortened) rp2<hzu2/hzu2> ZDB-PUB-170218-8; 1 more
- pcare1 (photoreceptor cilium actin regulator 1): (morphology) pcare1<rmc100/rmc100> ZDB-PUB-180628-8; (disorganized) pcare1<rmc100/rmc100> ZDB-PUB-180628-8; (decreased thickness) pcare1<rmc100/rmc100> ZDB-PUB-180628-8
- unc119c (unc-119 lipid binding chaperone c): (retinal cone cell decreased amount) WT + MO3-unc119c ZDB-PUB-160417-12
- vps16 (VPS16 core subunit of CORVET and HOPS complexes): (truncated) vps16<wsu4/wsu4> (AB) ZDB-PUB-240713-22
- toporsa (topoisomerase I binding, arginine/serine-rich a): (aplastic) WT + MO1-toporsa ZDB-PUB-101222-34
- dctn2 (dynactin subunit 2): (photoreceptor outer segment decreased amount) dctn2<jj50/jj50> (AB) ZDB-PUB-090814-9; (photoreceptor outer segment deformed) dctn2<jj50/jj50> (AB) ZDB-PUB-090814-9
- exoc5 (exocyst complex component 5): (disorganized) exoc5<sa23168/sa23168> ZDB-PUB-170722-5; (photoreceptor outer segment disorganized) exoc5<sa23168/sa23168> ZDB-PUB-170722-5; (photoreceptor outer segment morphology) exoc5<sa23168/sa23168> ZDB-PUB-170722-5
- rp1l1a (rp1 like 1a): (decreased thickness) rp1l1a<ua5017/ua5017> (AB) ZDB-PUB-201004-1
- nrl (neural retina leucine zipper): (decreased thickness) nrl<hzu16/hzu16> ZDB-PUB-220305-14
- kif3b (kinesin family member 3B): (photoreceptor connecting cilium decreased length) kif3b<jj203/jj203> ZDB-PUB-120207-18; (absent) kif3b<jj203/jj203> ZDB-PUB-120207-18; (aplastic) AB/TU + MO1-kif3b ZDB-PUB-090424-25
- bbs9 (Bardet-Biedl syndrome 9): (absent) WT + MO2-bbs9 ZDB-PUB-120409-16
- ube3d (ubiquitin protein ligase E3D): (pigment granule increased amount) TU + MO1-ube3d ZDB-PUB-200403-152; (decreased thickness) TU + MO1-ube3d ZDB-PUB-200403-152
- cpt1aa (carnitine palmitoyltransferase 1Aa (liver)): (decreased thickness) AB + MO1-cpt1aa ZDB-PUB-230505-43

Identifier: ZFA:0001466
Synonyms: photoreceptor outer segment layers
Parent terms: is a anatomical entity; is a portion of tissue; part of retinal photoreceptor layer
